Transcription factor: DMRT1 (doublesex and mab-3 related transcription factor 1)
Species: Homo sapiens
Database: ChEA3 tissue library, breast
Content: genes co-expressed with the factor in samples of this tissue

Co-expressed genes (300):
MUC21, EEF1A1P26, RP11-531F16.3, ADGRD1, APELA, LRRC37A11P, DNAAF6, CCDC198, RP1-3E10.2, RP11-368J21.3, RP11-267J23.1, CYLC2, OR7E35P, AC004076.7, NFKBID, KB-1980E6.2, UBA52P7, UBE2V2P2, LY9, RBMX2P3, TMEM169, CRIP1P2, LL22NC03-24A12.9, AP000403.3, SLC7A5P1,
EI24P1, RP11-746P2.3, RP11-25C15.1, AGPAT4, BNIP3P29, RPL7P45, CENPVL1, RP11-141O19.1, RP11-453D21.1, RP5-934G17.6, RP11-219H23.1, PRR23A, CARM1LP, RP11-342M1.6, COPS8P2, SRR, RP11-214O14.1, LYPD8, RP11-444K7.8, TGM4, GOLGA6L11P, CRIP1P4, PRELID3BP11, RP11-520H14.1, SBF1P1,
PRKG2, RBM44, CTD-2560C21.1, RSL24D1P9, AC000374.1, RSL24D1P8, RPL7P28, RPL23AP30, CLEC9A, AC006335.11, SERPINB11, HNRNPA1P73, BNIP3P38, XXBAC-B476C20.10, RPSAP75, AHCYP8, MARK3P3, RP11-434C1.6, OR4Q3, FFAR4, BUD31P1, RANP9, EPHB1, BTF3P5, PABPC1P10,
MTND6P18, RPL21P66, RPL7AP56, SNTN, AC092106.2, CTC-543D15.1, ZNF90P1, RP11-646I6.3, ADAM24P, KRT18P32, PHF13, ACTMAP, DUTP1, OR4H12P, SEPTIN14, SLC22A9, RP11-158N24.1, RSL24D1P11, CTD-2555K7.1, RP11-713H12.2, MTND1P9, ZCWPW2, IMPDH1P4, RFXAP, RP11-490K7.1,
GARIN4, RPSAP35, AC017078.1, MFRP, HMGN1P4, GOLGA6L16P, CTC-458A3.1, DYRK1B, GOLGA8B, RP11-438P9.2, ARRDC5, RP11-570G20.1, FAM133B, SMYD5, USH1G, CTD-2090I13.3, PABPC1P7, PCNPP5, RPL21P43, CYCSP38, CENPC, FLG2, AC138517.6, TRAV8-2, PTH2,
GAPDHP27, RPL31P7, HNRNPKP2, MYCBP2, RPL26P37, PBX2P1, MYL6P5, EIF4BP4, PPIAP16, ZC3H12D, RIPOR1, RP11-162A23.5, ZNF136, RPL23AP94, SIT1, ARIH1, RNF222, MTR, SLC11A2, RP11-831H9.11, RP11-2H8.4, AMY2A, CLEC19A, RP11-583F2.1, VWC2,
RP11-674I16.2, RP11-92K2.2, CRYZL1, EEF1A1P2, INTS6P1, ADAMTS17, CTD-2014B16.2, TUBB8P3, RSL24D1P3, OR7E46P, MTCYBP3, UBASH3A, ARFRP1, CTB-47B11.1, RP11-95M15.2, RP11-99A14.1, IGHVII-28-2, MCTP2, RP11-510M2.7, RPL31P59, GAPDHP67, MATN1, IL9RP3, ADCY10, PIGBOS1,
TSR1, RP3-468K18.7, AGGF1P1, CTLA4, RP11-113A11.1, PLK3, RPL21P33, PABPC1P3, RP11-281P11.1, RP11-495P10.9, RP11-193E15.4, P2RY8, ZBTB43, RP11-330L19.2, RP11-90E9.1, CALML6, DHFR2, POU5F2, HNRNPKP1, GXYLT1P6, SNRPGP4, FTLP10, EEF1A1P21, RP11-318G8.2, SMG1P5,
LDHAP2, RP11-366I13.3, RP11-57C13.5, GNL1, RP11-170L3.4, PABPC1P4, AL365202.1, UROC1, FADS6, HNF1A, IFT22, RP11-94D20.1, RP11-698E18.1, PDCD6IPP2, FBXW12, CLNK, TDRD3, NPFFR1, FOXI3, BRPF1, SPOCK2, LRRC47, XRCC6P3, GAPDHP2, ITPRIPL1,
OR51P1P, RPL12P27, ACSL6, AC021016.7, RP11-74C1.2, RP11-488L18.1, ZNF299P, THOC2, RP11-339A7.1, CRB1, FABP2, AL022578.1, CTD-2576F9.1, PRKXP1, NFATC1, FTH1P4, ALPK1, AMZ2P1, USP9YP4, AP000354.2, ZZEF1, HSPD1P6, LYLDT1, AC104978.1, RP11-525E9.1,
PRKCG, CATIP, RPSAP55, MYL6P3, CCDC148, DYDC2, CYP7A1, HELB, WFDC8, PBXIP1, RPL21P65, API5P1, SPATA2P1, RFK, LIAS, PDZD7, HSD17B8, RPL31P63, DIABLO, ZFPM2, HERPUD2, EEF1A1P24, TBXA2R, TMPRSS6, EEF1A1P20,
RP11-288H12.3, OPRM1, RP11-118F2.2, RP11-203F10.6, TMEM220, NALF1, COL6A4P2, ZP2, FDPSP3, AGMAT, PABPC1P9, RP11-382J24.2, TBX4, BOLL, VN1R1, RP11-777J24.1, TNXA, RP4-742C19.12, RP11-15G8.1, CTB-50L17.2, RP11-1016B18.1, KLHL33, P2RX3, RP11-147I3.1, RP11-613M5.2
